WNT5B (Homo sapiens): relations recorded in curated interaction databases

WNT5B interacts with APPBP2 (IntAct/BioGRID/HPRD) [PMID 16189514]; KLRG2 (IntAct/BioGRID) [PMID 28514442, 33961781]; PORCN (HPRD) [PMID 10866835]; VPS35 (IntAct) [PMID 24980502]; WLS (IntAct) [PMID 22784633]; WNT5A (IntAct/BioGRID) [PMID 28514442, 33961781].